Organism: Mus musculus
Source: MSigDB 2026.2.Mm, Mammalian Phenotype Ontology

Members (5):
Lrp4, Rapsn, Utp14b, Lamb2, Musk

Gene set: MP_FAILURE_OF_NEUROMUSCULAR_SYNAPSE_POSTSYNAPTIC_DIFFERENTIATION
inability of an effector cell to form a differentiated postsynaptic membrane in response to innervation at the neuromuscular synapse
Exact source: MP:0001055
